# arginine binding

Organism: Xenopus laevis
Source: Gene Ontology annotations
Aspect: molecular function
Evidence codes: ISS sequence or structural similarity

Binding to 2-amino-5-(carbamimidamido)pentanoic acid.

Genes annotated directly (1):
- slc7a6.L (solute carrier family 7 (amino acid transporter light chain, y+L system), member 6 L homeolog): enables, ISS

Identifier: GO:0034618
Synonyms: Arg binding
Parent terms: is a amino acid binding; is a carboxylic acid binding; is a cation binding
